# GOBP_URETER_DEVELOPMENT

Organism: Homo sapiens
Source: MSigDB 2026.2.Hs, GO biological process

ureter development

Members (10):
PAX2 SOX17 SHH NPHP3 TBX18 SOX8 SOX9 BMP4 OSR1 FOXF1

Exact source: GO:0072189
